Set: arg2
Organism: Homo sapiens
Source: Harmonizome dataset GeneRIF Biological Term Annotations
Set type: biological term
Association: gene-biological term associations from literature-supported statements describing functions of genes
Measurement: association by literature curation
arginase 2. Arginase catalyzes the hydrolysis of arginine to ornithine and urea. At least two isoforms of mammalian arginase exists (types I and II) which differ in their tissue distribution, subcellular localization, immunologic crossreactivity and physiologic function. The type II isoform encoded by this gene, is located in the mitochondria and expressed in extra-hepatic tissues, especially kidney. The physiologic role of this isoform is poorly understood; it is thought to play a role in nitric oxide and polyamine metabolism. Transcript variants of the type II gene resulting from the use of alternative polyadenylation sites have been described. [provided by RefSeq, Jul 2008] (NCBI Entrez Gene Database, 384)

Genes (8):
ARG1 ARG2 CXCL8 DDIT3 HDAC2 NIBAN1 NOS2 STT3A
